protein tyrosine/serine/threonine phosphatase activity
Nakaseomyces glabratus CBS 138, Gene Ontology annotations

Catalysis of the reactions: protein serine + H2O = protein serine + phosphate; protein threonine phosphate + H2O = protein threonine + phosphate; and protein tyrosine phosphate + H2O = protein tyrosine + phosphate.

Identifier: GO:0008138
Parent terms: is a phosphoprotein phosphatase activity
Aspect: molecular function
Evidence codes: IEA electronic annotation

Genes annotated directly (3):
- CAGL0I09064g: enables, IEA
- CAGL0F06809g: enables, IEA
- CAGL0L04180g: enables, IEA
